Organism: Homo sapiens
Source: Alliance of Genome Resources disease annotations
Evidence codes: IAGP association of genotype and phenotype; IDA direct assay; IEA electronic annotation; IEP expression pattern; IMP mutant phenotype

Associated genes (117):
- ABCC3 (ATP binding cassette subfamily C member 3): marker, IEP PMID:26512967
- ABCG2 (ATP binding cassette subfamily G member 2 (JR blood group)): marker, IEP PMID:12145683; IEP PMID:26512967
- ABL1 (ABL proto-oncogene 1, non-receptor tyrosine kinase): implicated, IAGP PMID:12161353
- ACSL6 (acyl-CoA synthetase long chain family member 6): implicated, IAGP PMID:10502316
- ANAPC2 (anaphase promoting complex subunit 2): marker, IEP PMID:26046517
- ARID4A (AT-rich interaction domain 4A): implicated via orthology, IEA based on Arid4a (Mmu)
- ASXL1 (ASXL transcriptional regulator 1): implicated, IAGP PMID:20693432 | implicated via orthology, IEA based on Asxl1 (Mmu)
- BCL2 (BCL2 apoptosis regulator): implicated, IAGP PMID:19520430; IAGP PMID:25957891 | marker, IEP PMID:25216797
- BCL2L1 (BCL2 like 1): marker, IEP PMID:11410409
- BCL2L10 (BCL2 like 10): implicated, IAGP PMID:24047476
- BMI1 (BMI1 proto-oncogene, polycomb ring finger): implicated, IDA PMID:16105758
- BRD7 (bromodomain containing 7): marker, IEP PMID:18772500 | implicated, IAGP PMID:18772500
- BTG1 (BTG anti-proliferation factor 1): marker, IEP PMID:15449376
- CALR (calreticulin): marker, IEP PMID:26640226
- CBL (Cbl proto-oncogene): implicated, IAGP PMID:22131879
- CCL2 (C-C motif chemokine ligand 2): marker, IEP PMID:17822317
- CCNA1 (cyclin A1): marker, IEP PMID:10068680
- CCND1 (cyclin D1): implicated, IDA PMID:21928377 | marker, IEP PMID:22391157
- CD86 (CD86 molecule): marker, IEP PMID:16115907
- CDH1 (cadherin 1): implicated, IAGP PMID:15863205
- CDKN1B (cyclin dependent kinase inhibitor 1B): implicated, IAGP PMID:9171997
- CDKN2A (cyclin dependent kinase inhibitor 2A): implicated, IAGP PMID:11064355 | marker, IEP PMID:11697625
- CDKN2B (cyclin dependent kinase inhibitor 2B): implicated, IDA PMID:27168825; IAGP PMID:15863205; IAGP PMID:11064355; 1 more | marker, IEP PMID:9001419
- CEBPA (CCAAT enhancer binding protein alpha): implicated, IAGP | implicated via orthology, IEA based on Cebpa (Mmu)
- CFHR1 (complement factor H related 1): implicated, IAGP PMID:26317246
- CFLAR (CASP8 and FADD like apoptosis regulator): marker, IEP PMID:23167276
- CHI3L1 (chitinase 3 like 1): marker, IEP PMID:16361549
- CREBBP (CREB binding lysine acetyltransferase): implicated via orthology, IEA based on Crebbp (Mmu) | implicated, IAGP PMID:12461753
- CSF2 (colony stimulating factor 2): implicated, IDA PMID:1826536
- CSF3 (colony stimulating factor 3): implicated, IDA PMID:10673519
- CSF3R (colony stimulating factor 3 receptor): implicated, IAGP PMID:24746896; IAGP PMID:9001427
- CTLA4 (cytotoxic T-lymphocyte associated protein 4): implicated, IAGP PMID:19092854
- CXCR4 (C-X-C motif chemokine receptor 4): marker, IEP PMID:24035716 | implicated, IMP PMID:26031918
- CYP1A1 (cytochrome P450 family 1 subfamily A member 1): implicated, IAGP PMID:15996939; IAGP PMID:19456854
- CYP2B6 (cytochrome P450 family 2 subfamily B member 6): implicated, IAGP PMID:19144407
- CYP2D6 (cytochrome P450 family 2 subfamily D member 6 (gene/pseudogene)): implicated, IAGP PMID:21518482; IAGP PMID:11037802
- DLEC1 (DLEC1 cilia and flagella associated protein): implicated, IDA PMID:27168825
- DNMT1 (DNA methyltransferase 1): marker, IEP PMID:11222358
- DNMT3A (DNA methyltransferase 3 alpha): implicated, IAGP PMID:24512939; IDA PMID:26242829; IAGP PMID:21415852; 3 more | marker, IEP PMID:11222358
- DNMT3B (DNA methyltransferase 3 beta): marker, IEP PMID:11222358; IEP PMID:23251566 | implicated, IAGP PMID:24069326; IAGP PMID:16194411
- EPHX1 (epoxide hydrolase 1): implicated, IAGP PMID:11849215
- ERCC1 (ERCC excision repair 1, endonuclease non-catalytic subunit): implicated, IAGP PMID:21942242; IAGP PMID:16507781; IAGP PMID:23397959 | marker, IEP PMID:18604718
- ERCC2 (ERCC excision repair 2, TFIIH core complex helicase subunit): implicated, IAGP PMID:22496165; IAGP PMID:20141440; IAGP PMID:21394217
- ETV6 (ETS variant transcription factor 6): implicated, IAGP PMID:12161353; IAGP PMID:10502316; IAGP PMID:9171997; 1 more
- EZH2 (enhancer of zeste 2 polycomb repressive complex 2 subunit): marker, IEP PMID:21125401 | implicated, IAGP PMID:23099237
- F3 (coagulation factor III, tissue factor): marker, IEP PMID:2617479
- FADD (Fas associated via death domain): marker, IEP PMID:15520222
- FANCA (FA complementation group A): implicated, IAGP PMID:14749703
- FANCC (FA complementation group C): implicated, IAGP PMID:12670332
- FAS (Fas cell surface death receptor): implicated, IAGP PMID:12907599 | marker, IEP PMID:8870373
- FERMT2 (FERM domain containing kindlin 2): marker, IEP PMID:22391155
- FERMT3 (FERM domain containing kindlin 3): marker, IEP PMID:22391155
- FGFR1 (fibroblast growth factor receptor 1): implicated, IMP PMID:22683780; IMP PMID:27005999; IMP PMID:23777766
- FLT3 (fms related receptor tyrosine kinase 3): implicated, IAGP PMID:11290608; IAGP PMID:11442493; IAGP PMID:23969938; 2 more | marker, IEP PMID:8562934 | implicated via orthology, IEA based on Flt3 (Mmu)
- GATA1 (GATA binding protein 1): marker, IEP PMID:7579412
- GATA2 (GATA binding protein 2): marker, IEP PMID:24514424; IEP PMID:22786876 | implicated, IAGP; IAGP PMID:25241285
- GFI1 (growth factor independent 1 transcriptional repressor): implicated, IAGP PMID:20075157
- GFI1B (growth factor independent 1B transcriptional repressor): marker, IEP PMID:17156408
- GPI (glucose-6-phosphate isomerase): marker, IEP PMID:6589021
- GPX1 (glutathione peroxidase 1): implicated, IAGP PMID:26950655; IAGP PMID:26823947; IDA PMID:22930375
- GSR (glutathione-disulfide reductase): marker, IEP PMID:24191316
- GSTM1 (glutathione S-transferase mu 1): implicated, IAGP PMID:11488937; IAGP PMID:18035413; IAGP PMID:22924777
- GSTP1 (glutathione S-transferase pi 1): implicated, IAGP PMID:11906705; IAGP PMID:21729529; IAGP PMID:11553769
- GSTT1 (glutathione S-transferase theta 1): implicated, IAGP PMID:11488937; IAGP PMID:17367411; IAGP PMID:18035413
- HLA-DQB1 (major histocompatibility complex, class II, DQ beta 1): implicated, IAGP PMID:17237562; IAGP PMID:20051322
- HMOX1 (heme oxygenase 1): marker via orthology, IEA based on Hmox1 (Rno)
- IDH1 (isocitrate dehydrogenase (NADP(+)) 1): implicated, IAGP PMID:20368543; IAGP PMID:25324972
- IDH2 (isocitrate dehydrogenase (NADP(+)) 2): implicated, IAGP PMID:20368543; IAGP PMID:25324972
- IL10 (interleukin 10): marker, IEP PMID:23357299
- IL1A (interleukin 1 alpha): implicated, IDA PMID:2460157
- IL6 (interleukin 6): marker, IEP PMID:23357299 | implicated, IMP PMID:8892684
- ITGAV (integrin subunit alpha V): implicated, IMP PMID:23770013
- ITGB3 (integrin subunit beta 3): implicated, IMP PMID:23770013
- KAT6A (lysine acetyltransferase 6A): implicated, IAGP PMID:12676584
- KLF1 (KLF transcription factor 1): marker, IEP PMID:12417757; IEP PMID:19097174
- KMT2A (lysine methyltransferase 2A): implicated, IMP PMID:33542482; IAGP PMID:8361504 | implicated via orthology, IEA based on Kmt2a (Mmu)
- KRAS (KRas proto-oncogene, GTPase): implicated via orthology, IEA based on Kras (Mmu) | implicated, IAGP PMID:21283084; IAGP PMID:8955068; IAGP
- MDM2 (MDM2 proto-oncogene): marker, IEP PMID:11064355
- MEFV (MEFV innate immunity regulator, pyrin): implicated, IAGP PMID:22351163
- MIR155 (microRNA 155): marker, IEP PMID:26923190; IEP PMID:28989535
- MTHFR (methylenetetrahydrofolate reductase): implicated, IAGP PMID:17156840
- MTRR (5-methyltetrahydrofolate-homocysteine methyltransferase reductase): implicated, IAGP PMID:18774170
- MYBL2 (MYB proto-oncogene like 2): implicated via orthology, IEA based on Mybl2 (Mmu)
- NAT2 (N-acetyltransferase 2): implicated, IAGP PMID:21888617
- NCOA2 (nuclear receptor coactivator 2): implicated, IAGP PMID:12676584
- NF1 (neurofibromin 1): marker, IEP PMID:12518368 | implicated, IAGP PMID:23460398
- NOS3 (nitric oxide synthase 3): implicated, IAGP PMID:24684492
- NPM1 (nucleophosmin 1): implicated via orthology, IEA based on Npm1 (Mmu) | implicated, IAGP PMID:17957027; IDA PMID:25992555; IAGP PMID:15659725; 2 more
- NQO1 (NAD(P)H quinone dehydrogenase 1): implicated, IAGP PMID:19456854
- NRAS (NRAS proto-oncogene, GTPase): implicated, IAGP PMID:25204082; IAGP PMID:21283084
- NSD1 (nuclear receptor binding SET domain protein 1): implicated, IAGP PMID:23630019
- NUP98 (nucleoporin 98 and 96 precursor): implicated via orthology, IEA based on NUP145 (Sce)
- PHF6 (PHD finger protein 6): implicated, IAGP PMID:31186809
- PICALM (phosphatidylinositol binding clathrin assembly protein): implicated, IAGP PMID:12461747; IAGP
- PLCB1 (phospholipase C beta 1): marker, IEP PMID:20516454
- PRAME (PRAME nuclear receptor transcriptional regulator): marker, IEP PMID:20376794
- PRPF8 (pre-mRNA processing factor 8): implicated via orthology, IEA based on PRP8 (Sce)
- SAMHD1 (SAM and HD domain containing deoxynucleoside triphosphate triphosphohydrolase 1): implicated, IMP PMID:30474474
- SF3B1 (splicing factor 3b subunit 1): implicated via orthology, IEA based on HSH155 (Sce)
- SOCS1 (suppressor of cytokine signaling 1): implicated, IDA PMID:12759928
- SOD2 (superoxide dismutase 2): marker, IEP PMID:1596865 | implicated, IAGP PMID:16769586
- SPI1 (Spi-1 proto-oncogene): implicated via orthology, IEA based on Spi1 (Mmu)
- SRSF2 (serine and arginine rich splicing factor 2): implicated, IAGP PMID:22431577
- SRSF4 (serine and arginine rich splicing factor 4): marker, IEP PMID:22722453
- TCN2 (transcobalamin 2): marker, IEP PMID:1059479
- TERT (telomerase reverse transcriptase): marker, IEP PMID:23826993 | implicated, IAGP
- TET2 (tet methylcytosine dioxygenase 2): marker, IEP PMID:25200248 | implicated via orthology, IEA based on Tet2 (Mmu) | implicated, IAGP PMID:23389918
- TFPI2 (tissue factor pathway inhibitor 2): implicated, IAGP PMID:22052167
- TFR2 (transferrin receptor 2): marker, IEP PMID:15015967
- TNFSF9 (TNF superfamily member 9): marker, IEP PMID:11564827
- TOP2A (DNA topoisomerase II alpha): implicated via orthology, IEA based on TOP2 (Sce)
- TOP2B (DNA topoisomerase II beta): implicated via orthology, IEA based on TOP2 (Sce)
- TP53 (tumor protein p53): implicated, IAGP PMID:25573287; IAGP PMID:24836762 | marker, IEP PMID:25412846
- TYMS (thymidylate synthetase): implicated, IAGP PMID:18774170
- VEGFA (vascular endothelial growth factor A): implicated, IAGP PMID:17983459
- ZFP91 (ZFP91 zinc finger protein, atypical E3 ubiquitin ligase): implicated via orthology, IEA based on Zfp91 (Rno)
- ZRSR2 (zinc finger CCCH-type, RNA binding motif and serine/arginine rich 2): implicated, IAGP PMID:25550361; IAGP PMID:32027246

Associated genes: implicated, IAGP (9):
CHIC2, ERBB3, JAK2, KIT, LPP, MLLT10, NUP214, RUNX1, SH3GL1

Shown not to apply (6):
- CYP1A1 : not implicated, IAGP PMID:19456854
- EPHX1 : not implicated, IAGP PMID:20731606; IAGP PMID:22200898
- ERCC1 : not implicated, IAGP PMID:20141440
- ERCC2 : not implicated, IAGP PMID:23397959
- GSTT1 : not implicated, IAGP PMID:9164324
- NAT2 : not implicated, IAGP PMID:11352872

Further genes annotated to more specific terms (18):
- NCAM1 (neural cell adhesion molecule 1)
- MYC (MYC proto-oncogene, bHLH transcription factor)
- CBFB (core-binding factor subunit beta)
- MRTFA (myocardin related transcription factor A)
- ZBTB16 (zinc finger and BTB domain containing 16)
- SENP7 (SUMO specific peptidase 7)
- GMPS (guanosine monophosphate synthase)
- IER2 (immediate early response 2)
- PLAT (plasminogen activator, tissue type)
- PML (PML nuclear body scaffold)
- RARA (retinoic acid receptor alpha)
- JAK3 (Janus kinase 3)
- MEIS3P2 (Meis homeobox 3 pseudogene 2)
- TGIF2LX (TGFB induced factor homeobox 2 like X-linked)
- SNCB (synuclein beta)
- ARHGAP26 (Rho GTPase activating protein 26)
- TGIF2 (TGFB induced factor homeobox 2)
- KMT2E (lysine methyltransferase 2E (inactive))

Disease: acute myeloid leukemia
A myeloid leukemia that is characterized by the rapid growth of abnormal white blood cells that accumulate in the bone marrow and interfere with the production of normal blood cells.
Identifier: DOID:9119
Synonyms: acute myeloblastic leukaemia; acute myeloblastic leukemia; acute myeloblastic leukemias; Acute Myelocytic Leukemia; Acute Myelocytic Leukemias; acute myelogenous leukaemia
Parent terms: is a myeloid leukemia
Child terms with annotated genes: acute promyelocytic leukemia (15); childhood acute myeloid leukemia (1); acute erythroid leukemia (1); acute myelomonocytic leukemia (4); acute megakaryocytic leukemia (8); acute monocytic leukemia (1)
